Organism: Homo sapiens
Source: Gene Ontology annotations
Aspect: biological process
Further genes annotated only to more specific terms: 441
Evidence codes: IBA biological aspect of ancestor; IDA direct assay; IEA electronic annotation; IMP mutant phenotype; ISS sequence or structural similarity; NAS non-traceable author statement

Genes annotated directly (21):
- ARHGEF2 (Rho/Rac guanine nucleotide exchange factor 2): involved in, IMP PMID:11912491
- SSH1 (slingshot protein phosphatase 1): involved in, IMP PMID:14645219
- SHROOM1 (shroom family member 1): involved in, IBA; IEA; ISS PMID:16684770
- VHL (von Hippel-Lindau tumor suppressor): involved in, NAS PMID:12169691
- MED1 (mediator complex subunit 1): involved in, IMP (occurs in keratinocyte) PMID:17223341
- ILK (integrin linked kinase): acts upstream of or within, IMP PMID:30254023
- VDR (vitamin D receptor): involved in, IMP (occurs in keratinocyte) PMID:17223341
- CLU (clusterin): involved in, IDA PMID:15857407
- ADAM8 (ADAM metallopeptidase domain 8): involved in, ISS
- GREM1 (gremlin 1, DAN family BMP antagonist): involved in, IDA PMID:16545136
- FRY (FRY microtubule binding protein): involved in, IEA; IBA
- SHROOM3 (shroom family member 3): involved in, ISS
- MSX1 (msh homeobox 1): involved in, IDA PMID:15705871
- PTPRO (protein tyrosine phosphatase receptor type O): involved in, ISS; IEA
- TGFB2 (transforming growth factor beta 2): involved in, IDA PMID:15896309
- RELN (reelin): involved in, ISS
- LRATD1 (LRAT domain containing 1): involved in, IMP PMID:16820875; IBA
- NOX4 (NADPH oxidase 4): involved in, IEA; ISS PMID:10869423
- STK4 (serine/threonine kinase 4): acts upstream of or within, IDA PMID:11805089
- FRYL (FRY like transcription coactivator): involved in, IEA; IBA
- WNT3 (Wnt family member 3): involved in, IMP PMID:15588944

Genes annotated directly: involved in, IEA (6):
LST1, ITPR1, PLEC, NFIA, FAT3, MYH9

Genes annotated directly: involved in, IBA (28):
- CDH11 (cadherin 11)
- CAP2 (cyclase associated actin cytoskeleton regulatory protein 2)
- CDH13 (cadherin 13)
- CDHR3 (cadherin related family member 3)
- CDH4 (cadherin 4)
- CDH20 (cadherin 20)
- CDH26 (cadherin 26)
- CDH24 (cadherin 24)
- CDH22 (cadherin 22)
- NCKAP1L (NCK associated protein 1 like)
- CDH7 (cadherin 7)
- CDH9 (cadherin 9)
- NCKAP1 (NCK associated protein 1)
- CDH5 (cadherin 5)
- CYFIP2 (cytoplasmic FMR1 interacting protein 2)
- CDH10 (cadherin 10)
- CDH8 (cadherin 8)
- CAP1 (cyclase associated actin cytoskeleton regulatory protein 1)
- CDH12 (cadherin 12)
- CDH19 (cadherin 19)
- CDH17 (cadherin 17)
- CDH2 (cadherin 2)
- CDH15 (cadherin 15)
- CDH3 (cadherin 3)
- CDH1 (cadherin 1)
- CDH6 (cadherin 6)
- CYFIP1 (cytoplasmic FMR1 interacting protein 1)
- CDH18 (cadherin 18)

Shown not to apply (2):
- SHROOM2 (shroom family member 2): involved in, IDA PMID:16684770; ISS PMID:16684770
- SHROOM4 (shroom family member 4): involved in, IDA PMID:16684770

GO term: cell morphogenesis
The developmental process in which the size or shape of a cell is generated and organized.
Identifier: GO:0000902
Synonyms: cellular morphogenesis
Parent terms: is a anatomical structure morphogenesis
Child terms with annotated genes: epithelial cell morphogenesis (20); unidimensional cell growth (2); formation of radial glial scaffolds (2); platelet morphogenesis (18); cell morphogenesis involved in neuron differentiation (325); cell projection morphogenesis (384); establishment of bipolar cell polarity involved in cell morphogenesis (1); lens fiber cell morphogenesis (6); endothelial to hematopoietic transition (3)
